Organism: Homo sapiens
Source: ChEA3 tissue library, muscle
Content: genes co-expressed with the factor in samples of this tissue

Co-expressed genes (300):
SINHCAF, PLEKHA8, HACD3, GPR63, LIN28B, ZBBX, SLC36A4, CEP57, ABI2, DNMT3B, KIF5C, PRSS16, WNK3, TESMIN, ALDH7A1, NSUN7, N4BP2, HIC2, SRSF12, ASXL3, PHF21B, IGF2BP1, TRIM71, USP6NL, TMEM170A,
ARL5B, SMARCC1, MSH6, DSC2, PHF6, DSG2, FLVCR1, DNAH14, LYN, SYCP2L, BRWD3, ZC3H14, GMPS, IGF2BP3, SEPTIN3, NCBP3, ZSCAN12, PHACTR3, ZNF286A, ETNK1, FAM169A, DDX18, TMED8, HDAC2, ARID3B,
PPAT, HACE1, SALL4, SEPTIN6, UNC5C, SUPT3H, CBL, PAPOLA, RAB11FIP4, NSD3, AFDN, KIAA1958, PLEKHA5, BEND4, NOL4, LSM11, NOL4L, GABRB3, TCERG1, VANGL2, LINGO1, ZNF334, CTPS2, PAICS, GALNT8,
SALL2, KCNMB4, SENP1, YWHAZ, POGK, CEP135, PCYT1B, TGIF2, CTBP2, MEX3A, NIPSNAP1, ZDHHC13, DPY19L3, GRIP1, MYEF2, SALL1, SPIN4, MTA3, SETD5, LHX8, RP11-382A20.3, NEK3, STRBP, SULT4A1, CPSF6,
CAND1, MYO6, HMGN1, TERF1, CNNM1, PITPNB, CELSR3, CEP78, ZKSCAN8, NUDT10, PRPSAP2, FIRRM, PTPRD, RPS6KA1, CCNJ, KDM5B, HOOK1, ARHGAP19, CAMK4, SIKE1, CNTNAP2, TSPAN6, SFXN1, KRAS, HNRNPA1,
KCNIP4, SUPT20H, NOS1AP, INAVA, FAM117B, C2orf15, FAM184A, TYRO3, ADD2, C18orf54, ZNF114, RHPN2, SLC37A3, ZNF711, HNRNPC, ZNF280C, TUBB2B, ADGRV1, PSIP1, FAM234B, KDM1A, MTF2, EFNA2, SPECC1, ARID3A,
SERINC5, ARHGAP42, SORD, HOXB13, SCML2, S100PBP, RYBP, HMGA2, BLMH, STK26, NAALAD2, AFF2, ZNF391, NFXL1, ALX1, CCDC138, QPRT, RANBP17, ANKRD18A, SMARCA5, SRGAP2C, JAKMIP2, ISL1, DNAJC10, C1QTNF6,
AKAP5, ADNP2, MSANTD3-TMEFF1, QTRT2, TTLL4, CTDSPL2, SUCO, GULP1, ANP32A, PPHLN1, SERPINB9, RND2, NASP, LRCH2, MMS22L, ADAT2, FOXA3, ENTREP2, NELL2, KCNQ2, IREB2, ZNF695, CBX2, XPO5, MCOLN3,
MAPK1IP1L, JADE3, CNOT6, SLC5A12, CCNT2, SHTN1, ZIC3, ARHGEF39, HUNK, CNOT2, FREM1, OCLN, GRIN2A, PTPN13, VPS54, TPM3P9, ROBO2, GINS1, WASF1, DMXL2, TDRP, CHEK1, ZNF813, NETO1, SKA1,
DLG3, SYT10, GABRA2, WDR41, ZNF678, PPIP5K2, FBXO22, RSF1, NINL, KCTD1, MYO5B, INPP5F, FZD3, FAR2P2, RP13-726E6.2, PCLO, ELFN1, KCNH8, PRTG, PTBP3, CSNK2A2, RAB39A, APAF1, TEKT2, MATR3,
PPP2R2B, MDK, DMTF1, CHML, NRG3, ZNF738, DNAH6, RPL5, PANK3, MSH2, ELAPOR2, LMX1B, IGF2BP2, ADAMTS20, CDX2, NONO, NUDT21, PRRC2C, FRMD4B, ELOVL6, SUV39H2, TEX10, LIN28A, TOMM20, GAD1,
CYSLTR2, SRSF11, EVX2, GNL2, FOXI3, SPRING1, LEF1, GXYLT1, CLXN, ZNF280B, RAC3, MLLT3, DDX52, LEPROTL1, TMPRSS13, ALG13, KNTC1, BCL11A, CHRNA7, CDKL2, CCNB1IP1, KIF2A, ALG10B, CCDC14, TMEM200C

Transcription factor: E2F5 (E2F transcription factor 5)
